antipyrine drug pathway
Homo sapiens, Rat Genome Database Pathway Ontology annotations

The pharmacokinetics/pharmacodynamics of anitpyrine, an analgesic and antipyretic drug used to relieve pain and fever.  It is thought to inhibit prostaglandin biosynthesis. Genetic variations can result in changes in drug availability and can cause differences in the response of the organism to the drug.

Identifier: PW:0001665
Parent terms: is a analgesic and/or antipyretic drug pathway
Evidence codes: EXP inferred from experiment

Genes annotated directly: EXP from SMPDB (29):
PTGIS, CYP2U1, PTGS2, ALOX5, AKR1C3, EPHX2, CYP2B6, CBR1, TBXAS1, CYP2E1, LTA4H, PTGS1, PTGDS, CYP2J2, CYP4F2, ALOX12B, ALOX15B, CYP4A11, ALOX15, PRXL2B, PTGES, CYP4F8, PLA2G4B, ALOX12, GPX1,
CYP2C8, CYP4F3, LTC4S, GGT1
